# response to ionizing radiation (GO:0010212)

Organism: Caenorhabditis elegans
Source: WormEnrichr library GO Biological Process AutoRIF Predicted zscore
Set type: genes predicted for the term from their co-expression with genes already linked to it

Genes (200):
K06B9.4, duo-3, apc-1, ubr-5, sin-3, smc-4, T08D2.2, unc-40, Y79H2A.4, hat-1, pole-1, npp-6, dcap-2, C16C8.12, B0511.12, C18H2.2, nyn-2, ztf-20, smgl-2, snpc-4, gldr-2, phf-10, ubr-4, ced-5, wee-1.3,
pqn-59, ssl-1, scc-3, R05H10.3, rig-4, R119.1, athp-2, rev-3, Y37H2A.7, cip-2A, ythc-2, par-3, ztf-1, sumv-1, kin-18, lin-36, atl-1, picd-1, W06A11.4, zyg-9, gcn-2, ints-2, C09D4.4, polq-1, him-1,
scc-1, sur-2, depd-5, znf-236, nefr-1, wnk-1, mes-3, smc-6, F45F2.10, snrp-200, duo-1, F52C6.3, xpo-1, tbck-1, ptc-1, trr-1, crml-1, D1044.6, rga-3, C28A5.1, ztf-8, nfx-1, ints-1, npp-8, isw-1,
K05C4.4, tag-266, npp-12, R10H10.7, met-2, fcd-2, rmh-1, wdr-5.3, ama-1, npp-3, ints-3, pig-1, kin-4, smc-3, F26G1.1, F54B3.1, mes-4, mask-1, dpy-28, atm-1, lat-1, K03H1.11, mre-11, F26F2.7, prp-8,
Y53F4B.9, brf-1, let-363, apc-17, let-765, tim-1, dcaf-1, C50B6.3, xpd-1, eel-1, tra-2, C27F2.7, bltp-2, btf-1, zyg-11, sinh-1, dgk-4, glp-1, apr-1, Y48G1C.8, gls-1, sqv-5, cmtr-1, mtm-3, tbc-2,
C03A7.2, let-711, daf-18, sas-1, rod-1, dna-2, ppm-1.D, arid-1, scpr-1, H04D03.2, taf-2, swsn-7, aap-1, xpc-1, mel-28, lin-13, F20G4.2, athp-1, set-14, clk-2, msh-6, rcor-1, C50F2.2, dhc-1, rtel-1,
top-2, fnip-2, npp-7, Y56A3A.16, Y79H2A.3, rrf-3, klp-19, hrde-1, gon-4, Y119C1A.1, nmy-2, unc-71, icp-1, K12D12.5, cfp-1, bath-34, hrpu-1, M03D4.5, mip-2, T24B8.7, ani-1, Y35H6.3, trpp-10, npp-21, T11G6.5,
sel-5, npp-10, citk-2, hcp-1, C32D5.10, hmp-2, nfi-1, rict-1, ZK688.5, npp-14, gex-3, spr-5, lex-1, T07F8.1, nos-1, par-4, F01G4.4, supr-1, mut-7, dog-1, attf-3, gsox-1, trcs-2, dock-11, M03C11.3
